Organism: Mus musculus
Source: miEAA, GO Annotations indirect mature

microRNAs (19):
- mmu-miR-5135
- mmu-miR-706
- mmu-miR-3079-5p
- mmu-miR-466h-3p
- mmu-miR-298-5p
- mmu-miR-10b-5p
- mmu-miR-1195
- mmu-miR-876-5p
- mmu-miR-1199-5p
- mmu-miR-339-5p
- mmu-miR-709
- mmu-miR-10a-5p
- mmu-miR-665-3p
- mmu-miR-3082-5p
- mmu-miR-134-5p
- mmu-miR-3075-5p
- mmu-miR-3089-5p
- mmu-miR-124-3p
- mmu-miR-155-5p

microRNA set: positive regulation of CD8-positive, alpha-beta cytotoxic T cell extravasation (GO:2000454)
